CEBPE (CCAAT enhancer binding protein epsilon)
Homo sapiens, TFLink, small-scale evidence

Targets (16):
- ALOX5AP (arachidonate 5-lipoxygenase activating protein): inferred by curator [TRED]; PMID 17202159
- APOB (apolipoprotein B): inferred by curator [ORegAnno]; PMID 15933209, 26578589
- CTSG (cathepsin G): inferred by curator [ORegAnno, TRRUST]; PMID 16019164, 29087512, 26578589
- G6PC1 (glucose-6-phosphatase catalytic subunit 1): inferred by curator [ORegAnno]; PMID 15933209, 26578589
- GATA1 (GATA binding protein 1): inferred by curator [TRED, TRRUST]; PMID 17202159, 29087512, 12202480
- LTF (lactotransferrin): inferred by curator [TRED, TRRUST]; PMID 17202159, 29087512, 12522000
- MMP2 (matrix metallopeptidase 2): inferred by curator [TRRUST]; PMID 29087512, 19853299
- MPO (myeloperoxidase): inferred by curator [TRED]; PMID 17202159
- MYB (MYB proto-oncogene, transcription factor): inferred by curator [TRED]; PMID 17202159
- MYC (MYC proto-oncogene, bHLH transcription factor): inferred by curator [TRED, TRRUST]; PMID 12947005, 17202159, 29087512
- NOL3 (nucleolar protein 3): inferred by curator [TRED]; PMID 17202159
- PLPPR3 (phospholipid phosphatase related 3): inferred by curator [TRRUST]; PMID 29087512, 12202480
- PRG2 (proteoglycan 2, pro eosinophil major basic protein): inferred by curator [TRRUST]; PMID 29087512, 12202480
- PROC (protein C, inactivator of coagulation factors Va and VIIIa): inferred by curator [ORegAnno]; PMID 15933209, 26578589
- PXDN (peroxidasin): inferred by curator [TRRUST]; PMID 29087512, 12202480
- SPI1 (Spi-1 proto-oncogene): inferred by curator [TRED, TRRUST]; PMID 17202159, 29087512, 12202480
